Organism: Rattus norvegicus
Source: miEAA, GO Annotations indirect mature

microRNAs (2):
- rno-miR-34a-3p
- rno-miR-34a-5p

microRNA set: retinal cone cell differentiation (GO:0042670)
